# Deuterosomal cell, Airway epithelium

Organism: Homo sapiens
Source: CellMarker 2.0
Tissue: Airway epithelium
Condition: normal

Marker genes (4):
- CDC20B (cell division cycle 20B): review (PMID 33442032)
- DEUP1 (deuterosome assembly protein 1): reported as CCDC67; review (PMID 33442032)
- FOXJ1 (forkhead box J1): review (PMID 33442032)
- FOXN4 (forkhead box N4): review (PMID 33442032)

Papers: Regulation of immune responses by the airway epithelial cell landscape. Nature reviews. Immunology 2021 (PMID 33442032)
